Organism: Homo sapiens
Source: Enrichr library ENCODE Histone Modifications 2015
Set type: genes marked by a histone modification in a cell type, from ChIP-seq
Resource: http://genome.ucsc.edu/ENCODE/downloads.html

Genes (2000):
AANAT, AAR2, ABCB10, ABCC13, ABHD17A, ABHD17B, ABHD17C, ABL1, ACAA1, ACAA2, ACAD11, ACAD8, ACADSB, ACADVL, ACAP2, ACBD3, ACBD6, ACCS, ACE2, ACKR2, ACLY, ACO1, ACOXL, ACP1, ACP6,
ACP7, ACTB, ADAMTS1, ADAMTS5, ADAMTS7, ADAMTS9, ADAR, ADARB1, ADCY1, ADCY5, ADCY7, ADCY8, ADD1, ADD2, ADD3, ADGRL2, ADH5, ADI1, ADNP, ADO, ADORA1, ADORA2A, ADRA2B, ADRM1, ADSL,
ADSS2, AEBP1, AEBP2, AFG3L2, AGFG1, AGPAT4-IT1, AHR, AIF1L, AIFM1, AIFM3, AIMP1, AKAP17A, AKAP8L, AKIRIN1, AKIRIN2, AKIRIN2-AS1, AKT1, ALKBH1, ALOXE3, ALS2, ALS2CL, AMER2, AMMECR1L, AMOTL1, AMOTL2,
ANAPC1, ANAPC2, ANGPTL2, ANGPTL3, ANKLE2, ANKMY2, ANKRD10, ANKRD19P, ANKRD30BL, ANKRD33B, ANKRD34C, ANKRD63, ANP32A, ANP32B, ANTXR1, ANTXR2, AOC2, AP2A1, AP2A2, AP2B1, AP2M1, AP2S1, AP3B1, AP3B2, AP3D1,
AP3S1, APC2, APMAP, AQP5, AQR, ARCN1, ARF3, ARFGAP1, ARFGEF3, ARHGAP10, ARHGAP23, ARHGAP35, ARHGAP5, ARHGEF10, ARHGEF11, ARHGEF12, ARHGEF17, ARHGEF19, ARHGEF3, ARHGEF7, ARK2N, ARL1, ARL6IP1, ARMCX2, ARMCX3,
ARMCX4, ARMCX5, ARMCX6, ARMH3, ARMH4, ARMS2, ARPC2, ARPP19, ASAP2, ASXL1, ASXL2, ATF2, ATF4, ATF5, ATF6, ATF7IP, ATG12, ATG3, ATG4A, ATG4B, ATG4C, ATG5, ATG9B, ATL1, ATL3,
ATP1A3, ATP5F1B, ATP5F1C, ATP5MC3, ATP5MF, ATP5MF-PTCD1, ATP5MGL, ATP5PF, ATP6V0A1, ATRN, ATRX, ATXN1, ATXN2, ATXN3, ATXN7, ATXN7L1, AVEN, AVPI1, B4GALNT3, BAG3, BARHL1, BARHL2, BAZ1A, BAZ1B, BAZ2A,
BAZ2B, BBIP1, BCCIP, BCL10, BCLAF1, BDNF, BET1, BET1L, BEX2, BEX4, BFAR, BICDL2, BIRC6, BLOC1S4, BMP4, BMPR1A, BMPR1B, BNIP2, BOD1, BOLA3-DT, BPIFA1, BPIFA2, BPIFA3, BPIFA4P, BPIFB1,
BRCC3, BRD1, BRWD1, BTAF1, BTBD1, BTBD2, BTBD6, BTBD7, BTBD9, BTF3, BTF3L4, BZW1, C10orf53, C10orf71, C10orf90, C14orf39, C17orf100, C1orf122, C1orf52, C20orf203, C21orf58, C5AR1, C6orf120, C9orf163, CA5BP1,
CAB39, CABLES2, CACNB1, CACNB3, CACNB4, CACNG2, CACNG3, CACUL1, CALM3, CALR, CAMK1G, CAMK2B, CAMK2D, CAMK2G, CAMSAP1, CANX, CAPN15, CAPZA1, CAPZA2, CATSPER2P1, CBFA2T2, CBFA2T3, CBLL1, CBLL2, CBX5,
CBY2, CCDC127, CCDC162P, CCDC172, CCDC186, CCDC47, CCDC51, CCDC71L, CCDC89, CCDC92, CCL14, CCN1, CCNK, CCT4, CCT8, CD24, CD68, CDC27, CDC42, CDC42EP1, CDC42SE1, CDC5L, CDC73, CDCA7L, CDK9,
CDV3, CEBPG, CENPB, CEP95, CER1, CES1, CES2, CFL1, CGB1, CGB5, CGB7, CGB8, CHCHD4, CHD1L, CHERP, CHGA, CHORDC1, CHSY1, CIDEB, CILP2, CIRBP, CIRBP-AS1, CITED2, CLASRP, CLDN14,
CLEC6A, CLK1, CLK4, CLOCK, CLPTM1, CLSTN1, CLSTN2, CLTA, CLTB, CMC4, CNN2, CNOT12, CNOT6L, CNTFR, COL25A1, COP1, COPB1, COPB2, COPRS, COPS2, COPS3, COPS7B, COQ10B, COX20, COXFA4L2,
CPA3, CPD, CPEB1, CPEB2, CPEB4, CPLX3, CPLX4, CPNE4, CPZ, CRISPLD2, CRK, CSAD, CSGALNACT1, CSGALNACT2, CSNK1A1, CSNK1A1L, CSNK1D, CSNK1G1, CSNK1G2, CSNK1G3, CSRNP1, CST11, CSTF2T, CSTL1, CT55,
CTDNEP1, CTNNAL1, CTNNBL1, CTTNBP2NL, CTXN2, CTXN3, CUEDC1, CUL2, CUL3, CUL4A, CYBRD1, CYFIP1, CYP1A2, CYP26A1, CYP39A1, CYP46A1, CYRIA, CYTH3, DACH1, DAPK3, DBH, DCAF10, DCAF13, DCLK1, DCLK3,
DDAH1, DDHD1, DDIT3, DDIT4, DDN, DDX21, DDX42, DDX5, DDX6, DEDD2, DENND6A, DHCR7, DHDDS, DHX9, DIP2C-AS1, DMTF1, DMXL2, DNAJA1, DNAJA2, DNAJB1, DNAJB6, DNAJC5, DNALI1, DNASE1L2, DNM2,
DOCK10, DOCK11, DOCK3, DPF2, DPM1, DRC3, DRD3, DSCR4, DSCR8, DSE, DUOX1, DUOX2, DUOXA2, DUSP1, DUSP3, DYNC1LI2, DYNC2H1, DYNLL2, DZIP1, EAF1, ECI2, EDAR, EEF1A1, EEF1AKMT1, EEF1B2,
EEPD1, EGFLAM, EGR1, EHD4, EID2B, EIF1, EIF1AX, EIF2A, EIF2D, EIF2S2, EIF3A, EIF3M, EIF4A3, EIF4B, EIF4G2, EIF4H, EIF5, ELANE, ELOA, ELP2, EML1, EML2, EML4, EML5, EMP1,
EMP2, EMX1, ENAH, ENC1, ENDOV, ENOPH1, ENY2, EPC2, EPCIP-AS1, EPHA8, EPM2AIP1, EPS15L1, EPS8, ERG, ERLEC1, ERP44, ERRFI1, ETV3, EXOC3L1, EXOC3L2, EXOC8, FAAH, FADD, FADS2, FAF2,
FAM110B, FAM120A, FAM120B, FAM133B, FAM225A, FAM225B, FAM241B, FAM32A, FAN1, FANK1, FASTKD3, FASTKD5, FBLN1, FBLN5, FBN1, FBRS, FBXL3, FBXO3, FBXO31, FBXO41, FBXO42, FBXW11, FCER1A, FCGR2A, FCHSD2,
FFAR1, FFAR2, FFAR3, FFAR4, FKBP14, FLCN, FLG, FLJ35024, FLJ43390, FNBP1, FNDC1, FNDC5, FOS, FOXA1, FOXB1, FOXD2-AS1, FOXF1, FRS2, FRY, FRYL, FSAF1, FSD1L, FSD2, FST, FTH1,
FTL, FTO, FTSJ3, FTX, FUBP3, FUS, FUZ, FXN, FYN, GAB1, GABPA, GABPB1-IT1, GADD45A, GADD45B, GAK, GALNT16, GALNT2, GAN, GAPDH, GAPVD1, GARNL3, GART, GATAD2B, GBF1, GCA,
GCC1, GCG, GCK, GCLM, GCNA, GDI2, GEMIN8P4, GEN1, GFI1, GFPT1, GGA2, GGA3, GHR, GIGYF1, GIGYF2, GK2, GLA, GLB1L2, GLB1L3, GLG1, GLRX, GLUD1, GLYR1, GNB1, GNG12,
GNGT1, GNPAT, GOT2, GPATCH2L, GPATCH8, GPR146, GPR158, GPS2, GPX8, GRAMD1A, GRAMD1B, GRIK1, GTF2A2, GTF3C1, GYG1, GYPC, H2AC6, H2AZ2, H2BC4, H3-3B, H3P6, HBQ1, HCG26, HCK, HDAC2,
HDAC3, HDAC4, HDAC7, HDAC8, HDAC9, HECTD1, HECTD4, HEMK2, HGS, HIGD1A, HIGD2A, HINT2, HK1, HK3, HLA-E, HMG20A, HMGCR, HMGN1, HMGN2, HNRNPA1, HNRNPA1P10, HNRNPA3, HNRNPAB, HNRNPDL, HNRNPUL2-BSCL2,
HOTTIP, HOXD13, HOXD8, HP1BP3, HS3ST3B1, HS6ST1, HS6ST2, HS6ST3, HSD11B2, HSF2BP, HSH2D, HSP90AB1, HSPA4, HSPA5, HSPA8, HSPA9, HSPE1-MOB4, HTT-AS, ICE1, ID2, IDI1, IER3, IER3IP1, IFFO2, IFNA6,
IFT20, IGF2BP3, IL10RB, IL17RA, IL1RAPL2, IL22RA1, IL6ST, ILF3, IMMT, ING3, INSM2, INVS, IP6K2, IPO5, IPO7, IPO8, IPO9, IPPK, IQCN, IQSEC2, IRF1, ISG20L2, ISLR2, ISYNA1, ITGB1BP1,
ITGBL1, ITPRIP, ITPRIPL1, ITPRIPL2, JARID2, JDP2, JMJD1C, JUND, KAT7, KCNB1, KCNH6, KCNIP2, KCNN3, KCNRG, KDM4B, KDM6B, KHDRBS1, KIAA0930, KIF1B, KIF9-AS1, KIRREL2, KIRREL3, KISS1R, KLB, KLC1,
KLHL32, KLRD1, KMT2C, KMT2D, KRTAP11-1, KSR1, KTI12, L1CAM, LAMTOR5, LAPTM5, LARGE1, LARP4, LARP6, LASP1, LDLR, LEUTX, LHFPL1, LHFPL2, LHX3, LIN28B, LINC00092, LINC00160, LINC00235, LINC00273, LINC01530,
LINC01587, LINC03042, LNP1, LNX2, LOC100126784, LOC100128788, LOC100128811, LOC100129515, LOC100129550, LOC100129726, LOC100129931, LOC100130557, LOC100133315, LOC100190939, LOC100192204, LOC100192378, LOC100271702, LOC100271836, LOC100272217, LOC100288432, LOC100288842, LOC100288911, LOC100289230, LOC100302401, LOC100379224,
LOC100505678, LOC100505783, LOC100505854, LOC100506012, LOC100506033, LOC100506195, LOC100506241, LOC100506548, LOC100506668, LOC100506866, LOC100506994, LOC100507351, LOC100507567, LOC100507584, LOC100630918, LOC100652768, LOC100653515, LOC126536, LOC143666, LOC144438, LOC147727, LOC157273, LOC255512, LOC283624, LOC283688,
LOC283693, LOC283731, LOC283738, LOC283761, LOC284801, LOC285033, LOC285084, LOC285954, LOC286359, LOC286367, LOC286370, LOC388796, LOC400604, LOC401320, LOC401463, LOC415056, LOC439990, LOC644246, LOC646626, LOC653486, LOC728066, LOC728723, LOC728730, LOC728758, LOC79015,
LOC91450, LRFN2, LRRC1, LRRC4, LRRC71, LRRN2, LRRN4, LRSAM1, LSM14A, LSM14B, LSS, LTB4R, LTB4R2, LTO1, LUC7L, LUZP1, LYPLA2, LYSMD2, LYSMD4, MAFK, MAGEB10, MAML1, MAML2, MAMLD1, MANF,
MAOB, MAP1LC3B, MAP1S, MAP2, MAP4, MAPKBP1, MAPRE1, MAPRE2, MAPRE3, MARK3, MAS1, MAST1, MASTL, MAU2, MBD2, MBD6, MBTD1, MBTPS1, MCF2L, MCF2L-AS1, MCMBP, MDH2, MDM2, MDM4, MDS2,
MEAF6, MED1, MED10, MED28, MED31, MED4, MED6, MED8, MED9, MEF2A, MEG3, MEG8, MEGF11, MEP1A, METTL25B, MFAP1, MFAP2, MFAP3, MFSD11, MGA, MGAT2, MGC12916, MGRN1, MIDEAS, MIER1,
MIER2, MIER3, MIF-AS1, MIR101-1, MIR101-2, MIR1225, MIR1226, MIR1234, MIR1248, MIR125A, MIR1276, MIR1282, MIR1292, MIR1301, MIR130A, MIR1469, MIR154, MIR196A1, MIR2110, MIR2114, MIR2116, MIR22, MIR23A, MIR23AHG, MIR24-2,
MIR27A, MIR2861, MIR3064, MIR3074, MIR3117, MIR3121, MIR3122, MIR3125, MIR3126, MIR3128, MIR3129, MIR3131, MIR3132, MIR3134, MIR3136, MIR3138, MIR3140, MIR3142, MIR3153, MIR3158-1, MIR3158-2, MIR3167, MIR3169, MIR3170, MIR3173,
MIR3175, MIR3177, MIR3183, MIR3184, MIR3185, MIR3187, MIR3189, MIR3190, MIR3191, MIR3194, MIR3197, MIR320E, MIR3648-1, MIR3671, MIR3676, MIR3679, MIR3687, MIR3916, MIR3925, MIR424, MIR4253, MIR4254, MIR4255, MIR4256, MIR4260,
MIR4265, MIR4266, MIR4269, MIR4273, MIR4278, MIR4281, MIR4284, MIR4287, MIR4290, MIR4291, MIR4292, MIR4294, MIR4295, MIR4296, MIR4299, MIR4301, MIR4305, MIR4306, MIR4521, MIR4657, MIR4658, MIR4714, MIR4749, MIR4754, MIR4762,
MIR4769, MIR4779, MIR4787, MIR503, MIR503HG, MIR5047, MIR632, MIR636, MIR638, MIR663A, MIR663B, MIR9-1, MIR99B, MIRLET7B, MIRLET7D, MIRLET7E, MIRLET7G, MIRLET7I, MIS18BP1, MKI67, MLEC, MLH1, MLLT10P1, MLLT11, MMP2,
MMP24, MMS19, MOB1A, MOB4, MOCS3, MORF4L1, MPRIP, MRFAP1, MRPL14, MRPS7, MSRB3, MTCH1, MTCL2, MTCP1, MTSS1, MXD3, MYZAP, NACA, NAGK, NASP, NCOR1, NCR3LG1, NCS1, NDP, NDST1,
NDUFA7, NDUFAF5, NDUFB11, NDUFV2, NECTIN1, NECTIN2, NECTIN3, NEFH, NEFL, NEFM, NEK1, NEK4, NEK6, NEK7, NEO1, NEUROG2, NEUROG3, NFAM1, NFKB1, NFKBIA, NFS1, NFX1, NFYA, NFYB, NFYC,
NGB, NGFR, NHLH1, NHLH2, NIN, NIPAL3, NIT1, NKIRAS1, NLRC3, NLRC5, NMRK2, NOP56, NOTCH2NLA, NOTCH3, NOX1, NPAS4, NPHP3-ACAD11, NPLOC4, NPPA-AS1, NPPB, NR1D2, NR1H4, NR2C2, NR2E1, NR2E3,
NR2F1, NR2F2, NRBF2, NRCAM, NRN1L, NSUN2, NUAK1, NUAK2, NUBP2, NUCLEOLIN, NUDC, NUDCD1, NUDCD3, NUDT10, NUDT11, NUDT14, NUDT19, NUDT21, NUDT9P1, NUTF2, NWD1, NXF1, NXPH4, OAT, OAZ1,
OCIAD1, OGFOD1, OGT, OLFML1, OPA3, OPRD1, OR1J1, OR1J2, OR1J4, OR1L1, OR1L3, OR1L8, OR1N1, OR1N2, OR1Q1, OR7E37P, OR8A1, OR9G1, OR9G9, ORMDL2, ORMDL3, OSER1, OSR1, OTUD1, OTX1,
OTX2-AS1, P4HB, PA2G4, PABIR1, PABPC4, PAIP2, PAK2, PALM, PAN3, PAPPA2, PARD3, PARL, PARM1, PARN, PARP1, PARP4, PARP6, PARP8, PARP9, PARVA, PARVB, PASD1, PASK, PATL1, PAX3,
PAX5, PAX6, PAX6-AS1, PAX7, PAX8, PAX9, PAXBP1, PBLD, PCDH1, PCDHGC4, PCED1A, PCM1, PCNA-AS1, PCNT, PCNX1, PDE9A, PDP1, PDXK, PDXP, PFDN2, PGAM2, PGLYRP1, PGLYRP2, PGLYRP3, PGLYRP4,
PHGR1, PHLDA1, PHPT1, PHRF1, PI4KA, PI4KB, PIAS1, PIAS2, PIAS4, PIBF1, PIEZO1, PIGN, PIP5K1A, PIP5K1B, PIP5K1C, PISD, PITPNA, PKD2, PKHD1L1, PLBD2, PLEK2, PLEKHA1, PLEKHA3, PLEKHA5, PLEKHA7,
PLEKHA8, PLEKHM2, PLEKHO2, PLEKHS1, PLIN3, PLK2, PLK5, PLPP1, PLPP2, PLPP3, PLXNA3, PLXNB2, PMM2, POLR1C, POLR2E, POLR2J3, POLR2L, POLR3E, POMK, POP4, POP5, PPA1, PPDPF, PPIA, PPIB,
PPID, PPIF, PPM1A, PPM1B, PPM1D, PPM1G, PPM1H, PPM1J, PPM1K, PPM1L, PPM1M, PPM1N, PPP1R17, PPP3CA-DT, PPP3R1, PPP4C, PPP4R2, PPP4R3B, PRDM13, PRKCA, PRMT1, PRMT2, PRMT5, PRMT8, PRO0611,
PRPF38B, PRR20B, PRR20C, PRRC2B, PRRC2C, PRRT4, PSKH1, PSKH2, PSMA3, PSMA7, PSMC5, PSMD11, PSMD12, PSMD2, PSMD3, PTOV1, PTPRF, PTPRG, PTPRK, PTPRO, PTPRR, PTPRS, PTPRU, PTPRVP, PTTG1IP,
PUF60, PVALB, PWP2, PYGO1, QPCTL, QRFPR, RAB11B, RAB11FIP3, RAB1A, RAB34, RAB3A, RAB3GAP1, RAB3GAP2, RAB5C, RAB7A, RABEP1, RABGGTB, RAC1, RACK1, RAD23A, RAE1, RAET1K, RAI14, RALGPS1, RALGPS2,
RAX, RBBP7, RBM10, RBM14, RBM14-RBM4, RBM15B, RBM45, RBM5, RBM6, RBMX2, RBMY2EP, RBMY2FP, RCE1, RCOR1, RDX, RELCH, RER1, RETREG3, REXO1, RGS2, RHOB, RHOQ, RIC8A, RIOK3, RIOX1,
RLIM, RLN1, RLN2, RNF111, RNF113B, RNF114, RNU4ATAC, ROCK1P1, RPL10, RPL10A, RPL11, RPL12, RPL13, RPL13A, RPL13AP5, RPL15, RPL17, RPL18, RPL18A, RPL19, RPL21, RPL21P28, RPL22, RPL23, RPL23AP32,
RPL24, RPL26, RPL27, RPL28, RPL31, RPL32, RPL34, RPL35, RPL36, RPL36A-HNRNPH2, RPL36AL, RPL37, RPL37A, RPL38, RPL39, RPL4, RPL5, RPL7, RPL7A, RPL8, RPLP0, RPLP1, RPLP2, RPN1, RPRD1A,
RPS11, RPS12, RPS14, RPS15, RPS2, RPS20, RPS26, RPS28, RPS3A, RPS4Y1, RPS5, RPS6, RPS7, RPS9, RPSAP52, RRAGA, RSPO1, RSPO3, RSRC2, RTL5, RTL8C, RTL9, RTN2, RUFY2, RUSC1,
RUSC1-AS1, RUSC2, RXFP2, RXFP3, RXRG, RYBP, S100A6, SAMD11, SAP18, SARM1, SARNP, SART3, SASH3, SAV1, SC5D, SCARNA18, SCARNA5, SCGB1C1, SCMH1, SCML1, SCML4, SCN1B, SCN2A, SCN2B, SCN3A,
SCN3B, SCN4B, SCN5A, SCN8A, SCUBE3, SDCBP2, SDHA, SDHAF1, SEC11A, SEC16A, SEC61B, SEC61G, SELENOM, SEPTIN4, SERP1, SERPINE1, SERPINE3, SERTAD3, SETD1B, SETD3, SF3B1, SFRP4, SFTA3, SFXN1, SGPL1,
SH2D5, SH2D7, SHANK3, SHLD2, SIGLEC11, SIGLEC14, SIGLEC16, SIGMAR1, SIM1, SIRAL1, SIRAL2, SIVA1, SKOR1, SKP1, SLAIN2, SLBP, SLC15A1, SLC16A3, SLC16A4, SLC16A7, SLC25A13, SLC25A14, SLC25A15, SLC25A22, SLC25A24,
SLC25A27, SLC25A28, SLC25A32, SLC25A36, SLC25A37, SLC25A38, SLC25A42, SLC25A43, SLC25A44, SLC25A51, SLC2A3, SLC30A1, SLC32A1, SLC35F5, SLC35G2, SLC39A6, SLC3A1, SLC3A2, SLC4A7, SLC4A8, SLC75A1, SLF2, SLIRP, SLMAP, SLPI,
SLTM, SLU7, SLX4, SMAD4, SMARCB1, SMARCC2, SMC2, SMC3, SMC5, SMC6, SMG1, SMG5, SMG7, SMG9, SMPX, SNAI2, SNAP29, SNAPC5, SNAR-G1, SNCB, SND1-IT1, SNHG1, SNHG12, SNHG7, SNHG9,
SNORA10, SNORA11, SNORA16A, SNORA17A, SNORA17B, SNORA20, SNORA21, SNORA24, SNORA25, SNORA27, SNORA28, SNORA29, SNORA2A, SNORA2C, SNORA30, SNORA31, SNORA32, SNORA33, SNORA35, SNORA37, SNORA38, SNORA4, SNORA40, SNORA44, SNORA46,
SNORA47, SNORA48, SNORA49, SNORA50A, SNORA50C, SNORA51, SNORA52, SNORA53, SNORA54, SNORA55, SNORA58, SNORA5A, SNORA5B, SNORA5C, SNORA61, SNORA62, SNORA63, SNORA64, SNORA65, SNORA66, SNORA67, SNORA68, SNORA69, SNORA70, SNORA71A,
SNORA71B, SNORA71C, SNORA71D, SNORA72, SNORA78, SNORA79, SNORA7A, SNORA80A, SNORA81, SNORA84, SNORD10, SNORD100, SNORD101, SNORD102, SNORD108, SNORD110, SNORD113-4, SNORD114-10, SNORD114-11, SNORD114-12, SNORD114-13, SNORD114-14, SNORD114-15, SNORD114-16, SNORD114-17,
SNORD114-18, SNORD114-19, SNORD114-20, SNORD114-21, SNORD114-22, SNORD114-23, SNORD114-24, SNORD114-25, SNORD114-26, SNORD114-27, SNORD114-28, SNORD114-29, SNORD114-30, SNORD114-31, SNORD117, SNORD12C, SNORD139, SNORD15A, SNORD15B, SNORD16, SNORD17, SNORD18A, SNORD18B, SNORD18C, SNORD1A,
SNORD21, SNORD22, SNORD25, SNORD26, SNORD27, SNORD28, SNORD29, SNORD30, SNORD31, SNORD32A, SNORD33, SNORD34, SNORD35A, SNORD35B, SNORD37, SNORD38A, SNORD38B, SNORD42A, SNORD44, SNORD45A, SNORD45B, SNORD45C, SNORD46, SNORD47, SNORD4A,
SNORD4B, SNORD50A, SNORD50B, SNORD52, SNORD53, SNORD54, SNORD55, SNORD58A, SNORD58B, SNORD58C, SNORD59A, SNORD59B, SNORD60, SNORD65, SNORD66, SNORD68, SNORD70, SNORD71, SNORD72, SNORD73A, SNORD75, SNORD76, SNORD77, SNORD78, SNORD79,
SNORD80, SNORD81, SNORD82, SNORD83A, SNORD83B, SNORD86, SNORD87, SNORD88A, SNORD88B, SNORD91A, SNORD91B, SNORD95, SNORD96A, SNORD97, SNORD99, SNRNP200, SNRNP70, SNRPB, SNX1, SNX16, SOCS3, SON, SOS2, SP9, SPACA6,
SPAG9, SPATA13, SPATA17, SPATA21, SPATA32, SPATS2L, SPEN, SPEN-AS1, SPHAR, SPHK2, SPINDOC, SPMIP8, SPRTN, SPTBN1, SPTBN5, SPTSSA, SQLE, SRCAP, SRD5A1, SRRM2, SRRT, SRSF1, SRSF2, SRXN1, SS18,
SS18L1, SSX2IP, ST13, ST3GAL2, ST7-AS1, ST7-AS2, ST7L, ST8SIA1, ST8SIA2, ST8SIA3, STAMBP, STARD9, STAU1, STEAP3, STEAP4, STK11, STK24, STRA6, STRAP, STRIP1, STT3B, STUB1, STX12, SUB1, SUCLG1,
SUGT1, SULT6B1, SUMO1, SUMO1P3, SUMO2, SUMO3, SUMO4, SUN1, SUPT16H, SUPT20H, SYBU, SYNDIG1L, SYPL1, SYPL2, SYT15, SZT2, TAAR8, TAF7, TAGAP, TAGLN, TARDBP, TASOR2, TBC1D10A, TBCK, TBK1,
TBL1X, TBX1, TBX15, TBX18, TBX2, TBX21, TCAF1, TCF24, TENT4A, TENT5C, TESC, TET2, TET3, TEX2, TEX261, TFCP2L1, TFF3, TFIP11, TGFB1I1, TGM5, TICAM2, TIGD3, TIMM13, TIMMDC1, TIMP2,
TIPARP, TKT, TLCD3B, TLX1, TLX1NB, TM2D2, TM2D3, TM6SF1, TM6SF2, TMA7, TMBIM6, TMED2, TMED7, TMED7-TICAM2, TMEFF1, TMEFF2, TMEM131L, TMEM167A, TMEM170A, TMEM178A, TMEM184B, TMEM185A, TMEM185B, TMEM186, TMEM191A,
TMEM216, TMEM248, TMEM259, TMEM266, TMEM43, TMEM63A, TMEM63B, TMEM79, TNFAIP1, TNFAIP2, TNFSF8, TNIP2, TNKS2, TOM1L2, TOR3A, TP53I11, TPI1, TPRX1, TPST2, TPT1, TRA2A, TRAF3IP2-AS1, TRAF7, TRAPPC10, TRAPPC14,
TRIM17, TRIM29, TRIM36, TRIM52, TRIP11, TRIR, TRIT1, TSACC, TSPAN12, TSPAN15, TSPAN17, TSPAN33, TSPAN4, TSPYL1, TSPYL3, TTC17, TTC19, TTC21A, TTC39A, TTTY15, TUBA1A, TUBA1B, TUBA1C, TUBB4B, TUBG1,
TUBGCP2, TUBGCP3, TUBGCP4, TUT4, TWF2, TXNL4B, TYROBP, UBA2, UBA52, UBA6-DT, UBAP2, UBB, UBC, UBE2G1, UBE2L3, UBE2N, UBE2Q1, UBE2S, UBE2Z, UBN1, UBN2, UBOX5, UBQLN1, UBQLN2, UBXN4,
UFM1, UGCG, UGDH, UGP2, UNC13A, UNC45A, UPF1, UQCC5, UQCR10, UQCRBP1, UQCRC2, UROS, USP10, USP12, USP22, USP39, USP6NL, UTP14C, UTP18, VAMP3, VAPA, VAPB, VASN, VASP, VAV2,
VAV3, VAX2, VDAC2, VIM, VPS26C, VRK3, VSIR, VSTM2L, VSTM4, VWA3B, WDR27, WDR37, WDR45B, WDR82, WNK1, WRNIP1, WT1-AS, WWC2, WWP1, XBP1, XCL1, XPA, XPC, XPNPEP3, XPO6,
YIPF1, YIPF3, YIPF4, YIPF5, YIPF6, YIPF7, YJEFN3, YKT6, YME1L1, YRDC, YTHDC1, YWHAH-AS1, YY1AP1, ZBED4, ZBED6, ZBTB18, ZBTB2, ZBTB43, ZC3H11A, ZC3H14, ZFAS1, ZFHX3, ZFHX4, ZFP36L2, ZHX3,
ZIC5, ZMAT5, ZMIZ1, ZMIZ2, ZMYM5, ZNF207, ZNF281, ZNF326, ZNF410, ZNF460, ZNF574, ZNF598, ZNF664-FAM101A, ZNF664, ZNF706, ZNF740, ZNF92, ZNFX1, ZNRF1, ZRANB1, ZRANB2, ZRANB3, ZSWIM7, ZSWIM8, ZWILCH

Set: H4K20me1 fibroblast of lung hg19
